# Erythema multiforme

Organism: Homo sapiens
Source: Enrichr library Rare Diseases GeneRIF ARCHS4 Predictions
Set type: genes associated with a disease
Resource: https://www.ncbi.nlm.nih.gov/gene/about-generif

Genes (200):
MYO1F, TBXAS1, LAPTM5, NBEAL2, IRF5, ISG20, PARP10, TNFAIP2, PARP12, CD53, SECTM1, APOBR, ADGRE2, HK3, ALOX5, CLEC7A, OAS2, NLRC5, LRRC25, NCF1B, PARVG, NFKB1, THEMIS2, ARHGAP30, C5AR1,
PIK3CD, MYD88, IL17RA, TMEM127, CCR5, MYO1G, EFHD2, AOAH, LILRB1, TLR8, TYMP, ARHGEF1, PTAFR, IRF9, NADK, WIPF1, TAGAP, AKNA, TCIRG1, CD4, ARHGAP9, SIPA1, CD48, DOCK8, LILRA6,
MAN2B1, LCP2, RASSF5, FCGRT, RPS6KA1, IL6R, RASAL3, SH3BP1, DHX58, PPM1M, STAT6, AMPD3, SIRPB1, PSTPIP1, SQOR, ADORA2A, CLEC4E, LCP1, IRF1, FGR, RHOG, APBB1IP, MYO9B, TNFRSF14, VAV1,
BCL3, TNFRSF1B, FCGR3A, TRIM22, TLR2, MX2, ZC3H12A, ABTB1, PTPRE, ARAP1, GMIP, FGD3, SHKBP1, LILRB3, ADGRE5, CCDC88B, LITAF, NCF4, CD300LB, CORO1A, STX11, OSCAR, EHD1, CASP4, PILRA,
RAC2, HLA-A, PIK3R5, PTPN6, MPEG1, CSK, CYTH1, LGALS9, UNC93B1, OAS1, VASP, STXBP2, CSF2RB, GBP2, TRIM25, ADA2, NCKAP1L, NFKB2, TYROBP, VSIR, SIGLEC5, CCR1, ARHGAP45, CYBA, PTPRC,
CTSS, ADCY7, GRK2, ITGAM, EVI2B, NCF1, PSD4, FMNL1, RELB, CEACAM3, ARHGAP27, ELF4, ZDHHC18, IL10RA, SMAP2, SIGLEC14, GPSM3, CYTH4, DOK3, SPI1, SLC43A2, PIK3AP1, TFEB, WAS, JAK3,
MGAT1, SLC15A3, CASP1, RNF149, RIN3, ARRB2, HCK, SELPLG, PRKCD, SASH3, TAP1, ARHGAP4, NCF2, HLA-E, LYN, RNF19B, TRAF1, LILRA2, KLF13, ICAM3, AQP9, DPEP2, PLEKHO2, TNIP1, NOD2,
RUNX3, SBNO2, GNAI2, HCLS1, SIGLEC9, NFAM1, APOL6, ARHGAP25, CDC42SE1, MOB3A, NINJ1, CFP, ADAM8, LSP1, LILRB2, DOCK2, ACSL1, HLA-C, PPP1R18, AP5B1, PLCB2, HLA-B, NCF1C, DENND1C, ITGAX
